# attachment of spindle microtubules to kinetochore

Organism: Xenopus tropicalis
Source: Gene Ontology annotations
Aspect: biological process
Evidence codes: IBA biological aspect of ancestor; IEA electronic annotation; ISS sequence or structural similarity

The process in which spindle microtubules become physically associated with the proteins making up the kinetochore complex.

Genes annotated directly (7):
- tex14 (testis expressed 14, intercellular bridge forming factor): acts upstream of or within, IEA | involved in, IBA
- abraxas1 (abraxas 1, BRCA1 A complex subunit): involved in, IBA
- abraxas2 (abraxas 2, BRISC complex subunit): acts upstream of or within, ISS | involved in, IBA
- znf207 (zinc finger protein 207): involved in, IBA
- knl1 (kinetochore scaffold 1): acts upstream of or within, IEA | involved in, IBA
- eml4 (echinoderm microtubule associated protein like 4): acts upstream of or within, ISS
- cenpe (centromere protein E): acts upstream of or within, IEA

Further genes annotated to more specific terms (9):
- aurkb (aurora kinase B)
- cenpc (centromere protein C)
- champ1 (chromosome alignment maintaining phosphoprotein 1)
- mad1l1 (mitotic arrest deficient 1 like 1)
- mapre1 (microtubule associated protein RP/EB family member 1)
- ndc80 (NDC80 kinetochore complex component)
- seh1l (SEH1 like nucleoporin)
- ska1 (spindle and kinetochore associated complex subunit 1)
- ska3 (spindle and kinetochore associated complex subunit 3)

Identifier: GO:0008608
Synonyms: attachment of spindle microtubules to chromosome; kinetochore-microtubule attachment; microtubule anchoring at kinetochore; spindle chromosome attachment; spindle kinetochore attachment
Parent terms: is a cell cycle process; part of metaphase chromosome alignment
Child terms with annotated genes: sister chromatid biorientation (1); attachment of mitotic spindle microtubules to kinetochore (9); attachment of meiotic spindle microtubules to kinetochore (1)
